DGIdb Drug Targets 2026
Organism: Homo sapiens
Source: Harmonizome
Sets of proteins targeted by drugs by data aggregation

IDE (BIOTIN; An organic heterobicyclic compound that consists of 2-oxohexahydro-1H-thieno[3,4-d]imidazole having a valeric acid substituent attached to the tetrahydrothiophene ring. The parent of the class of biotins. (Chemical Entities of Biological Interest Ontology, CHEBI_15956))
CYP1A2 (8-PHENYL THEOPHYLLINE)
OXTR (L-369,020)
RIPK3, RIPK2, RIPK1, PIK3CA (WJH-C19)
HRH1 (DIPHENHYDRAMINE CITRATE)
MMP12 (BAY-7598)
MLANA, TYR (IMMUNOTHERAPY REGIMEN MKC-1106-MT)
MVD (ANALOG 3 [VLATTAS ET AL., 1996])
NPBWR1 ([125I][TYR11]DES-BR-NPB-23)
NMUR1 (CPN-223)
GALR1 ([SAR1, D-ALA12]GALANIN(1-16))
PLA2G10, PLA2G5, PLA2G2A (VARESPLADIB METHYL)
GPC3 (ANTI-GPC3-CAR AUTOLOGOUS T LYMPHOCYTES)
RAD52 (5-(N,N-DIMETHYL)AMILORIDE HYDROCHLORIDE)
CRHR2 (ANTISAUVAGINE)
PTH2R, PTH1R ([HIS5]PTH-(1-34) (HUMAN))
NR1I2 ((+)-S20)
CHRNB2, CHRNA4 (TEBANICLINE TOSYLATE)
HDAC6 (TYA-018)
CRHR2, CRHR1 (ASTRESSIN 2B)
PTGER3, PTGIR, PTGDR, TBXA2R, PTGER4, PTGER2 (BUTAPROST (FREE ACID FORM))
KCNJ6, KCNJ4, DRD5, TSHR, RGS4, DRD1 (SCH-23390)
RXFP2, RXFP1 ([33P]RELAXIN (HUMAN))
GNRHR (GANIRELIX ACETATE)
TPH2, TPH1, TH (Α-PROPYLDOPACETAMIDE)
SLC6A14, SLC36A2 (Α-METHYL-D,L-TRYPTOPHAN)
DRD3 (ABT-925)
MC2R (CORTICOTROPIN-ZINC HYDROXIDE)
CCR1 (CCX-354)
LTC4S (EXAMPLE 36 [WO2016177845])
